NELFA (negative elongation factor complex member A) (part 3 of 4)
Homo sapiens, TFLink, small- and large-scale evidence

Targets, continued:
NAGK, NAGLU, NAGPA, NAIF1, NALF1, NAMPT, NANOS1, NANP, NANS, NAP1L1, NAP1L4, NAPA, NAPB, NAPEPLD, NAPG, NAPRT, NARF, NARS1, NARS2, NASP, NAT1, NAT10, NAT14, NAT9, NATD1,
NAV1, NAV2, NAXD, NAXE, NBAS, NBDY, NBEAL1, NBEAL2, NBL1, NBN, NBPF1, NBPF11, NBPF12, NBPF15, NBPF19, NBPF26, NBPF3, NBPF9, NBR1, NCAPD2, NCAPD3, NCAPG, NCAPG2, NCAPH, NCAPH2,
NCBP1, NCBP2, NCBP2AS2, NCBP3, NCDN, NCEH1, NCK1, NCK2, NCKAP1, NCKAP1L, NCKAP5L, NCKIPSD, NCLN, NCOA1, NCOA2, NCOA3, NCOA4, NCOA5, NCOA6, NCOA7, NCOR1, NCOR2, NCR3LG1, NCS1, NCSTN,
NDC80, NDE1, NDEL1, NDFIP1, NDFIP2, NDN, NDOR1, NDRG1, NDRG3, NDST1, NDST2, NDUFA10, NDUFA11, NDUFA12, NDUFA13, NDUFA2, NDUFA3, NDUFA5, NDUFA6, NDUFA7, NDUFA8, NDUFA9, NDUFAB1, NDUFAF1, NDUFAF2,
NDUFAF3, NDUFAF4, NDUFAF5, NDUFAF6, NDUFAF7, NDUFAF8, NDUFB1, NDUFB10, NDUFB11, NDUFB2, NDUFB3, NDUFB4, NDUFB5, NDUFB6, NDUFB7, NDUFB8, NDUFB9, NDUFC1, NDUFC2, NDUFC2-KCTD14, NDUFS1, NDUFS2, NDUFS3, NDUFS4, NDUFS5,
NDUFS6, NDUFS7, NDUFS8, NDUFV1, NDUFV2, NDUFV3, NEBL, NECAB3, NECAP1, NECAP2, NECTIN1, NECTIN2, NECTIN4, NEDD1, NEDD4, NEDD4L, NEDD8, NEDD8-MDP1, NEDD9, NEFH, NEIL2, NEIL3, NEK1, NEK11, NEK2,
NEK3, NEK4, NEK6, NEK7, NEK8, NEK9, NELFA, NELFB, NELFCD, NELFE, NEMF, NEMP1, NEMP2, NENF, NES, NET1, NETO2, NEU1, NEU3, NEURL1B, NEURL2, NEURL4, NF1, NF2, NFAT5,
NFATC1, NFATC2, NFATC2IP, NFATC3, NFATC4, NFE2, NFE2L1, NFE2L2, NFE2L3, NFIA, NFIB, NFIC, NFIL3, NFKB2, NFKBIA, NFKBIB, NFKBID, NFKBIE, NFKBIL1, NFKBIZ, NFRKB, NFS1, NFU1, NFX1, NFXL1,
NFYA, NFYB, NFYC, NGDN, NGFR, NGLY1, NGRN, NHEJ1, NHERF1, NHERF2, NHLRC2, NHLRC3, NHLRC4, NHP2, NHS, NHSL3, NIBAN1, NIBAN2, NIBAN3, NICN1, NICOL1, NIF3L1, NIFK, NIN, NINJ1,
NIP7, NIPA1, NIPA2, NIPAL3, NIPBL, NIPSNAP1, NIPSNAP2, NIPSNAP3A, NIPSNAP3B, NISCH, NIT1, NIT2, NKAIN4, NKAP, NKAPD1, NKD1, NKIRAS1, NKIRAS2, NKRF, NKTR, NKX3-1, NKX3-2, NLE1, NLGN1, NLGN2,
NLK, NLRC5, NLRP1, NLRP14, NLRP2, NLRP7, NLRX1, NMD3, NME1, NME2, NME3, NME4, NME6, NME7, NMNAT1, NMNAT3, NMRAL1, NMRK1, NMT1, NMT2, NMU, NNT, NOA1, NOAZFP, NOB1,
NOC2L, NOC3L, NOC4L, NOCT, NOD1, NOG, NOL10, NOL11, NOL12, NOL3, NOL4L, NOL6, NOL7, NOL8, NOL9, NOLC1, NOM1, NOMO1, NOMO2, NOMO3, NONO, NOP10, NOP14, NOP16, NOP2,
NOP53, NOP56, NOP58, NOP9, NOPCHAP1, NOS1AP, NOS3, NOSIP, NOSTRIN, NOTCH1, NOTCH2, NOTCH2NLA, NOTUM, NOXA1, NOXO1, NPAS1, NPAT, NPC1, NPC2, NPFFR2, NPHP1, NPHP3, NPHP4, NPHS1, NPIPB2,
NPL, NPLOC4, NPM1, NPM3, NPPC, NPRL2, NPRL3, NPTN, NPTX2, NPTXR, NPW, NQO1, NQO2, NR1D1, NR1D2, NR1H2, NR1H3, NR2C1, NR2C2, NR2C2AP, NR2F2, NR2F6, NR3C1, NR3C2, NR4A1,
NR4A2, NR4A3, NR6A1, NRARP, NRBF2, NRBP1, NRBP2, NRDC, NRDE2, NRF1, NRG4, NRGN, NRIP1, NRIP3, NRL, NRM, NRROS, NRSN2, NSA2, NSD1, NSD2, NSD3, NSDHL, NSFL1C, NSL1,
NSMAF, NSMCE1, NSMCE2, NSMCE3, NSMCE4A, NSMF, NSRP1, NSUN2, NSUN3, NSUN4, NSUN5, NSUN6, NT5C, NT5C2, NT5C3A, NT5C3B, NT5DC1, NT5DC2, NT5DC3, NT5DC4, NT5M, NTAN1, NTAQ1, NTHL1, NTMT1,
NTPCR, NUAK2, NUB1, NUBP2, NUBPL, NUCB1, NUCB2, NUCKS1, NUCLEOLIN, NUDC, NUDCD1, NUDCD2, NUDCD3, NUDT1, NUDT12, NUDT13, NUDT14, NUDT15, NUDT16, NUDT16L1, NUDT18, NUDT19, NUDT2, NUDT21, NUDT22,
NUDT3, NUDT4, NUDT4B, NUDT5, NUDT6, NUDT7, NUDT8, NUDT9, NUF2, NUFIP1, NUFIP2, NUMA1, NUMB, NUMBL, NUP107, NUP133, NUP153, NUP155, NUP160, NUP188, NUP205, NUP210, NUP214, NUP35, NUP37,
NUP42, NUP43, NUP50, NUP54, NUP58, NUP62, NUP62CL, NUP85, NUP88, NUP93, NUP98, NUS1, NUSAP1, NUTF2, NUTM1, NVL, NXF1, NXPH3, NXT1, NXT2, NYAP1, OAF, OARD1, OAT, OAZ1,
OAZ2, OAZ3, OBI1, OBSL1, OCEL1, OCIAD1, OCRL, ODAD1, ODAD3, ODAD4, ODC1, ODF2, ODF2L, ODR4, OFD1, OGA, OGDH, OGDHL, OGFOD1, OGFOD2, OGFOD3, OGFR, OGG1, OGT, OIP5,
OLA1, OLFML2B, OMA1, ONECUT2, OPA1, OPA3, OPHN1, OPLAH, OPN3, OPRL1, OPTN, OR51B5, ORAI1, ORAI2, ORAI3, ORC1, ORC2, ORC3, ORC4, ORC5, ORC6, ORMDL1, ORMDL2, ORMDL3, OS9,
OSBP, OSBP2, OSBPL11, OSBPL1A, OSBPL2, OSBPL3, OSBPL5, OSBPL6, OSBPL7, OSBPL8, OSBPL9, OSCAR, OSCP1, OSER1, OSGEP, OSGEPL1, OSGIN1, OSGIN2, OSMR, OSR2, OST4, OSTC, OSTF1, OSTM1, OTUB1,
OTUD1, OTUD3, OTUD4, OTUD5, OTUD6B, OTUD7A, OTUD7B, OTULIN, OTX1, OVOL1, OVOL2, OXA1L, OXCT1, OXLD1, OXNAD1, OXR1, OXSM, OXSR1, P2RX1, P2RX4, P2RX6, P2RY2, P2RY6, P3H1, P3H3,
P3H4, P4HA1, P4HA2, P4HB, PA2G4, PAAF1, PABIR1, PABIR2, PABIR3, PABPC1, PABPC1L, PABPC4, PABPN1, PACC1, PACRG, PACRGL, PACS1, PACS2, PACSIN1, PACSIN2, PACSIN3, PADI2, PAF1, PAFAH1B1, PAFAH1B2,
PAFAH1B3, PAFAH2, PAG1, PAGE1, PAGE5, PAICS, PAIP1, PAIP2, PAIP2B, PAK1, PAK1IP1, PAK2, PAK4, PALB2, PALM2AKAP2, PALS1, PALS2, PAM, PAM16, PAN2, PAN3, PANK1, PANK2, PANK3, PANK4,
PANX1, PANX2, PAOX, PAPOLA, PAPOLG, PAPSS1, PAQR3, PAQR4, PAQR8, PARD3, PARD3B, PARD6A, PARD6B, PARD6G, PARG, PARK7, PARL, PARN, PARP1, PARP10, PARP11, PARP12, PARP14, PARP16, PARP2,
PARP3, PARP4, PARP6, PARP9, PARPBP, PARS2, PARVB, PASD1, PASK, PATL1, PATL2, PATZ1, PAWR, PAX6, PAX8, PAX9, PAXBP1, PAXIP1, PAXX, PBDC1, PBK, PBRM1, PBX2, PBX3, PBX4,
PBXIP1, PC, PCBD1, PCBD2, PCBP1, PCBP2, PCBP3, PCBP4, PCCA, PCCB, PCDH1, PCDH10, PCDH12, PCDH19, PCDH9, PCDHGC3, PCED1A, PCF11, PCGF1, PCGF2, PCGF3, PCGF5, PCGF6, PCID2, PCIF1,
PCK1, PCK2, PCLAF, PCLO, PCM1, PCMT1, PCMTD1, PCMTD2, PCNA, PCNP, PCNT, PCNX1, PCNX2, PCNX3, PCNX4, PCOLCE, PCP4L1, PCSK4, PCSK5, PCSK6, PCSK7, PCSK9, PCTP, PCYOX1, PCYOX1L,
PCYT1A, PCYT2, PDAP1, PDCD10, PDCD11, PDCD2, PDCD2L, PDCD4, PDCD5, PDCD6, PDCD6IP, PDCD7, PDCL, PDCL3, PDE11A, PDE12, PDE1B, PDE3A, PDE3B, PDE4A, PDE6D, PDE6G, PDE7A, PDE7B, PDE8A,
PDF, PDGFA, PDGFB, PDHA1, PDHB, PDHX, PDIA3, PDIA4, PDIA5, PDIA6, PDIK1L, PDK1, PDK3, PDLIM1, PDLIM3, PDLIM5, PDLIM7, PDP1, PDP2, PDPK1, PDPR, PDRG1, PDS5A, PDS5B, PDSS1,
PDSS2, PDX1, PDXDC1, PDXK, PDXP, PDZD11, PDZD2, PDZD8, PEA15, PEAK1, PEBP1, PECR, PEDS1, PEDS1-UBE2V1, PEF1, PEG10, PELI1, PELI3, PELP1, PEMT, PEPD, PER1, PER2, PER3, PERP,
PES1, PET100, PET117, PEX1, PEX10, PEX11A, PEX11B, PEX11G, PEX12, PEX13, PEX14, PEX16, PEX19, PEX2, PEX26, PEX3, PEX39, PEX5, PEX6, PEX7, PFAS, PFDN1, PFDN2, PFDN4, PFDN5,
PFDN6, PFKFB1, PFKFB2, PFKFB3, PFKFB4, PFKL, PFKM, PFKP, PFN1, PFN4, PGAM1, PGAM5, PGAP1, PGAP2, PGAP3, PGAP4, PGAP6, PGBD1, PGBD2, PGBD3, PGBD4, PGD, PGF, PGGHG, PGGT1B,
PGK1, PGLS, PGM2, PGM2L1, PGM3, PGP, PGPEP1, PGRMC1, PGRMC2, PGS1, PHACTR1, PHACTR2, PHACTR4, PHAF1, PHAX, PHB1, PHB2, PHC1, PHC2, PHC3, PHETA1, PHF1, PHF10, PHF11, PHF12,
PHF13, PHF14, PHF19, PHF2, PHF20, PHF20L1, PHF21A, PHF21B, PHF23, PHF3, PHF5A, PHF6, PHF7, PHF8, PHGDH, PHIP, PHKA1, PHKA2, PHKB, PHKG2, PHLDA1, PHLDA2, PHLDA3, PHLDB1, PHLDB2,
PHLPP1, PHLPP2, PHOSPHO1, PHOSPHO2, PHPT1, PHRF1, PHTF1, PHTF2, PHYH, PHYHIP, PHYKPL, PI4K2A, PI4K2B, PI4KA, PI4KB, PIAS1, PIAS2, PIAS3, PIAS4, PIBF1, PICALM, PICK1, PIDD1, PIERCE1, PIERCE2,
PIEZO1, PIF1, PIGA, PIGB, PIGBOS1, PIGC, PIGF, PIGG, PIGH, PIGK, PIGL, PIGM, PIGN, PIGO, PIGP, PIGQ, PIGS, PIGT, PIGU, PIGV, PIGW, PIGX, PIGZ, PIH1D1, PIH1D2,
PIK3AP1, PIK3C2A, PIK3C2B, PIK3C3, PIK3CA, PIK3CB, PIK3CD, PIK3CG, PIK3IP1, PIK3R1, PIK3R2, PIK3R3, PIK3R4, PIKFYVE, PIM1, PIM2, PIM3, PIMREG, PIN1, PIN4, PINK1, PINX1, PIP4K2A, PIP4K2B, PIP4K2C,
PIP4P1, PIP4P2, PIP5K1A, PIP5K1B, PIP5K1C, PIP5KL1, PIPOX, PIR, PISD, PITHD1, PITPNA, PITPNB, PITPNC1, PITPNM1, PITPNM2, PITRM1, PITX1, PIWIL4, PJA2, PJVK, PKD1, PKD2, PKD2L2, PKIB, PKIG,
PKLR, PKM, PKMYT1, PKN1, PKN2, PKN3, PKNOX1, PKP1, PKP2, PKP3, PKP4, PLA2G12A, PLA2G15, PLA2G4A, PLA2G4B, PLA2G4C, PLA2G6, PLA2R1, PLAA, PLAG1, PLAGL1, PLAGL2, PLAU, PLAUR, PLBD1,
PLBD2, PLCB3, PLCB4, PLCD1, PLCD3, PLCG1, PLCG2, PLCL1, PLCXD1, PLCXD2, PLD1, PLD2, PLD3, PLD6, PLEC, PLEK2, PLEKHA1, PLEKHA2, PLEKHA3, PLEKHA4, PLEKHA5, PLEKHA6, PLEKHA8, PLEKHB2, PLEKHD1,
PLEKHF1, PLEKHF2, PLEKHG2, PLEKHG4, PLEKHG4B, PLEKHH1, PLEKHH2, PLEKHH3, PLEKHJ1, PLEKHM1, PLEKHM2, PLEKHM3, PLEKHO2, PLGRKT, PLIN2, PLIN3, PLIN5, PLK1, PLK2, PLK3, PLK4, PLK5, PLLP, PLOD1, PLOD2,
PLOD3, PLP2, PLPBP, PLPP1, PLPP5, PLPP6, PLPPR2, PLPPR3, PLRG1, PLS1, PLS3, PLSCR1, PLSCR2, PLSCR3, PLTP, PLXDC1, PLXDC2, PLXNA2, PLXNA3, PLXNB2, PLXND1, PM20D2, PMAIP1, PMEL, PMEPA1,
PMF1, PML, PMM1, PMM2, PMP22, PMPCA, PMPCB, PMS1, PMS2, PMVK, PNCK, PNISR, PNKD, PNKP, PNMA1, PNMA8A, PNMT, PNN, PNO1, PNP, PNPLA3, PNPLA4, PNPLA6, PNPLA7, PNPLA8,
PNPO, PNPT1, PNRC1, PNRC2, POC1A, POC1B, POC5, PODNL1, PODXL2, POFUT1, POFUT2, POFUT3, POFUT4, POGK, POGLUT1, POGLUT2, POGLUT3, POGZ, POLA1, POLA2, POLB, POLD1, POLD2, POLD3, POLD4,
POLDIP2, POLDIP3, POLE, POLE2, POLE3, POLE4, POLG, POLG2, POLH, POLI, POLK, POLL, POLM, POLN, POLQ, POLR1A, POLR1B, POLR1C, POLR1D, POLR1E, POLR1F, POLR1G, POLR1H, POLR2A, POLR2B,
POLR2C, POLR2D, POLR2E, POLR2F, POLR2G, POLR2H, POLR2I, POLR2J, POLR2J2, POLR2J3, POLR2K, POLR2L, POLR2M, POLR3A, POLR3B, POLR3C, POLR3D, POLR3E, POLR3F, POLR3G, POLR3GL, POLR3H, POLR3K, POLRMT, POM121,
POM121C, POMGNT1, POMGNT2, POMK, POMP, POMT1, POMT2, POMZP3, PON2, POP1, POP4, POP5, POP7, POR, PORCN, POT1, POU2F1, POU3F3, POU4F1, PPA1, PPA2, PPAN, PPARD, PPARGC1B, PPAT,
PPCDC, PPCS, PPDPF, PPEF1, PPFIA1, PPFIA3, PPFIA4, PPFIBP1, PPHLN1, PPIA, PPIB, PPIC, PPID, PPIE, PPIF, PPIG, PPIH, PPIL1, PPIL2, PPIL3, PPIL4, PPIL6, PPIP5K2, PPM1A, PPM1B,
PPM1D, PPM1E, PPM1F, PPM1G, PPM1H, PPM1J, PPM1K, PPM1L, PPM1N, PPME1, PPOX, PPP1CA, PPP1CB, PPP1CC, PPP1R10, PPP1R11, PPP1R12A, PPP1R12B, PPP1R12C, PPP1R13B, PPP1R13L, PPP1R14A, PPP1R14B, PPP1R14C, PPP1R15A,
PPP1R15B, PPP1R16A, PPP1R16B, PPP1R18, PPP1R2, PPP1R21, PPP1R26, PPP1R35, PPP1R37, PPP1R3B, PPP1R3C, PPP1R3D, PPP1R3E, PPP1R3F, PPP1R42, PPP1R7, PPP1R8, PPP1R9B, PPP2CA, PPP2CB, PPP2R1A, PPP2R1B, PPP2R2A, PPP2R2D, PPP2R3B,
PPP2R3C, PPP2R5A, PPP2R5B, PPP2R5C, PPP2R5D, PPP2R5E, PPP3CA, PPP3CC, PPP3R1, PPP4C, PPP4R1, PPP4R2, PPP4R3A, PPP4R3B, PPP5C, PPP5D1P, PPP6C, PPP6R1, PPP6R2, PPP6R3, PPRC1, PPT1, PPT2, PPTC7, PPWD1,
PQBP1, PRADC1, PRAF2, PRAME, PRC1, PRCC, PRCP, PRDM10, PRDM11, PRDM15, PRDM2, PRDM4, PRDX1, PRDX2, PRDX3, PRDX4, PRDX5, PRDX6, PREB, PRELID1, PRELID2, PRELID3A, PRELID3B, PREP, PREPL,
PREX1, PRH1, PRICKLE3, PRICKLE4, PRIM1, PRIM2, PRIMPOL, PRKAA1, PRKAB1, PRKAB2, PRKACA, PRKACB, PRKAG1, PRKAG2, PRKAR1A, PRKAR1B, PRKAR2A, PRKAR2B, PRKCA, PRKCB, PRKCD, PRKCE, PRKCH, PRKCI, PRKCQ,
PRKCSH, PRKD2, PRKD3, PRKDC, PRKN, PRKRA, PRKRIP1, PRKX, PRLR, PRMT1, PRMT2, PRMT2IP, PRMT3, PRMT5, PRMT6, PRMT7, PRMT9, PRNP, PROCA1, PROKR1, PROM2, PRORP, PROS1, PROSER1, PROSER2,
PROSER3, PRP4K, PRPF18, PRPF19, PRPF3, PRPF31, PRPF38A, PRPF38B, PRPF39, PRPF4, PRPF40A, PRPF40B, PRPF6, PRPF8, PRPS1, PRPS2, PRPSAP1, PRPSAP2, PRR11, PRR12, PRR13, PRR14, PRR14L, PRR15, PRR15L,
PRR16, PRR3, PRR4, PRR5, PRR5-ARHGAP8, PRRC1, PRRC2A, PRRC2B, PRRC2C, PRRG1, PRRG2, PRRG4, PRRT1, PRRT1B, PRRT2, PRSS16, PRSS21, PRSS22, PRSS23, PRSS27, PRSS8, PRTG, PRUNE1, PRUNE2, PRXL2A,
PRXL2B, PRXL2C, PSAP, PSAT1, PSCA, PSD, PSD4, PSEN1, PSEN2, PSENEN, PSIP1, PSKH1, PSMA1, PSMA2, PSMA3, PSMA4, PSMA5, PSMA6, PSMA7, PSMB1, PSMB10, PSMB3, PSMB4, PSMB5, PSMB6,
PSMB7, PSMB9, PSMC1, PSMC2, PSMC3, PSMC3IP, PSMC4, PSMC5, PSMC6, PSMD1, PSMD10, PSMD11, PSMD12, PSMD13, PSMD14, PSMD2, PSMD3, PSMD4, PSMD5, PSMD6, PSMD7, PSMD8, PSMD9, PSME1, PSME2,
PSME3, PSME3IP1, PSME4, PSMF1, PSMG1, PSMG2, PSMG3, PSMG4, PSPC1, PSPH, PSRC1, PSTK, PSTPIP2, PTAR1, PTBP1, PTBP2, PTBP3, PTCD1, PTCD2, PTCD3, PTCH1, PTCH2, PTDSS1, PTDSS2, PTEN,
PTER, PTGER3, PTGER4, PTGES, PTGES2, PTGES3, PTGES3L, PTGFRN, PTGR1, PTGR2, PTGR3, PTGS1, PTGS2, PTHLH, PTK2, PTK2B, PTK6, PTK7, PTMA, PTMS, PTOV1, PTP4A1, PTP4A2, PTP4A3, PTPA,
PTPDC1, PTPMT1, PTPN1, PTPN11, PTPN12, PTPN13, PTPN14, PTPN18, PTPN2, PTPN21, PTPN23, PTPN4, PTPN6, PTPN7, PTPN9, PTPRA, PTPRB, PTPRF, PTPRG, PTPRH, PTPRJ, PTPRS, PTRH1, PTRH2, PTRHD1,
PTS, PTTG1, PTTG1IP, PUDP, PUF60, PUM1, PUM2, PUM3, PURA, PURB, PURG, PUS1, PUS10, PUS3, PUS7, PUS7L, PUSL1, PVR, PWP1, PWWP2A, PWWP2B, PWWP3A, PXDN, PXK, PXMP2,
PXN, PXT1, PYCARD, PYCR1, PYCR2, PYCR3, PYGB, PYGL, PYGO2, PYM1, PYROXD1, PYROXD2, PYURF, QARS1, QDPR, QKI, QNG1, QPCTL, QPRT, QRICH1, QRSL1, QSER1, QSOX1, QSOX2, QTGAL,
QTMAN, QTRT1, QTRT2, R3HCC1, R3HCC1L, R3HDM1, R3HDM2, R3HDM4, RAB10, RAB11A, RAB11B, RAB11FIP1, RAB11FIP2, RAB11FIP3, RAB11FIP4, RAB11FIP5, RAB12, RAB13, RAB14, RAB18, RAB1A, RAB1B, RAB20, RAB21, RAB22A,
RAB23, RAB24, RAB25, RAB26, RAB27A, RAB28, RAB29, RAB2A, RAB2B, RAB30, RAB31, RAB32, RAB33B, RAB34, RAB35, RAB36, RAB3A, RAB3D, RAB3GAP1, RAB3GAP2, RAB3IL1, RAB3IP, RAB40B, RAB40C, RAB4A,
RAB4B, RAB5A, RAB5B, RAB5C, RAB5IF, RAB6A, RAB6B, RAB7A, RAB8A, RAB8B, RAB9A, RABAC1, RABEP1, RABEP2, RABEPK, RABGAP1, RABGAP1L, RABGEF1, RABGGTA, RABGGTB, RABIF, RABL2A, RABL2B, RABL3, RABL6,
RAC1, RAC2, RAC3, RACGAP1, RACK1, RAD1, RAD17, RAD18, RAD21, RAD21L1, RAD23A, RAD23B, RAD50, RAD51, RAD51AP1, RAD51AP2, RAD51B, RAD51C, RAD51D, RAD52, RAD54B, RAD54L, RAD9A, RAD9B, RADIL,
RAE1, RAET1G, RAF1, RAG1, RAI1, RAI14, RAI2, RALA, RALB, RALBP1, RALGAPA1, RALGAPA2, RALGAPB, RALGDS, RALGPS1, RALY, RAMAC, RAN, RANBP1, RANBP10, RANBP2, RANBP3, RANBP6, RANBP9, RANGAP1,
RANGRF, RAP1A, RAP1B, RAP1GAP, RAP1GDS1, RAP2A, RAP2B, RAP2C, RAPGEF2, RAPGEF3, RAPGEF4, RAPGEF6, RAPH1, RARA, RARB, RARG, RARS1, RARS2, RASA1, RASA2, RASA3, RASAL2, RASD1, RASD2, RASEF,
RASGEF1A, RASIP1, RASL10B, RASL11A, RASL11B, RASSF1, RASSF10, RASSF3, RASSF4, RASSF5, RASSF7, RASSF8, RAVER1, RB1, RB1CC1, RBAK, RBAK-RBAKDN, RBBP4, RBBP5, RBBP6, RBBP7, RBBP8, RBBP9, RBCK1, RBFA,
RBFOX2, RBIS, RBKS, RBL1, RBL2, RBM10, RBM11, RBM12, RBM12B, RBM14, RBM15, RBM15B, RBM17, RBM18, RBM19, RBM20, RBM22, RBM23, RBM25, RBM26, RBM27, RBM28, RBM3, RBM33, RBM34,
RBM38, RBM39, RBM4, RBM41, RBM42, RBM43, RBM45, RBM47, RBM48, RBM4B, RBM5, RBM6, RBM7, RBM8A, RBMS1, RBMX, RBMX2, RBMXL1, RBP1, RBP5, RBPJ, RBSN, RBX1, RC3H1, RC3H2,
RCAN1, RCAN3, RCBTB1, RCBTB2, RCC1, RCC1L, RCC2, RCCD1, RCE1, RCHY1, RCL1, RCN1, RCN2, RCN3, RCOR1, RCOR2, RCOR3, RCSD1, RDH10, RDH11, RDH13, RDH14, RDM1, RDX, RECQL,
RECQL4, RECQL5, REDIC1, REEP3, REEP4, REEP5, REEP6, REL, RELA, RELCH, RELL1, RELL2, RELN, RELT, RENBP, REPIN1, REPS1, REPS2, RER1, RERE, RERG, RESF1, REST, RET, RETREG2,
RETREG3, RETSAT, REV1, REV3L, REX1BD, REXO1, REXO2, REXO4, REXO5, RFC1, RFC2, RFC3, RFC4, RFC5, RFESD, RFFL, RFK, RFLNA, RFNG, RFPL2, RFPL4B, RFT1, RFWD3, RFX1, RFX2,
RFX3, RFX5, RFX7, RFXANK, RFXAP, RGCC, RGL1, RGL2, RGL3, RGMB, RGP1, RGS10, RGS12, RGS14, RGS16, RGS19, RGS2, RGS3, RGS5, RGS9BP, RHAG, RHBDD1, RHBDD2, RHBDD3, RHBDF1,
RHBDF2, RHBDL1, RHBG, RHCE, RHD, RHEB, RHEBL1, RHNO1, RHOA, RHOB, RHOBTB1, RHOBTB3, RHOC, RHOD, RHOF, RHOG, RHOH, RHOQ, RHOT1, RHOT2, RHOV, RHPN1, RHPN2, RIBC1, RIBC2,
RIC1, RIC8A, RIC8B, RICTOR, RIDA, RIF1, RILP, RILPL1, RILPL2, RIMKLB, RIMOC1, RIMS2, RIMS3, RING1, RINL, RINT1, RIOK1, RIOK2, RIOK3, RIOX1, RIOX2, RIPK1, RIPK2, RIPK4, RIPOR1,
RIT1, RITA1, RLF, RLIG1, RLIM, RMC1, RMDN1, RMDN3, RMI1, RMI2, RMND1, RMND5B, RMP64, RNASE4, RNASEH1, RNASEH2A, RNASEH2B, RNASEH2C, RNASEK, RNASEK-C17orf49, RNASEL, RNASET2, RND1, RND2, RND3,
RNF10, RNF103, RNF11, RNF111, RNF113A, RNF114, RNF115, RNF121, RNF122, RNF123, RNF126, RNF13, RNF130, RNF135, RNF138, RNF139, RNF14, RNF141, RNF144A, RNF144B, RNF145, RNF146, RNF149, RNF151, RNF152,
RNF157, RNF166, RNF167, RNF168, RNF169, RNF170, RNF181, RNF182, RNF185, RNF187, RNF19A, RNF19B, RNF2, RNF20, RNF207, RNF208, RNF213, RNF214, RNF215, RNF216, RNF217, RNF220, RNF223, RNF227, RNF24,
RNF25, RNF26, RNF31, RNF32, RNF34, RNF38, RNF4, RNF40, RNF41, RNF43, RNF44, RNF5, RNF6, RNF7, RNF8, RNFT1, RNFT2, RNGTT, RNH1, RNMT, RNPC3, RNPEP, RNPEPL1, RNPS1, RO60,
ROBO2, ROCK1, ROCK2, ROM1, ROMO1, ROPN1L, ROR2, RP2, RP9, RPA1, RPA2, RPA3, RPAIN, RPAP1, RPAP2, RPAP3, RPE, RPF1, RPF2, RPGR, RPGRIP1L, RPH3AL, RPIA, RPL10, RPL10A,
RPL11, RPL12, RPL13, RPL13A, RPL14, RPL15, RPL17, RPL17-C18orf32, RPL18, RPL18A, RPL19, RPL21, RPL22, RPL22L1, RPL23, RPL23A, RPL24, RPL26, RPL26L1, RPL27, RPL27A, RPL28, RPL29, RPL3, RPL30,
RPL31, RPL32, RPL34, RPL35, RPL35A, RPL36, RPL36A, RPL36A-HNRNPH2, RPL36AL, RPL37, RPL37A, RPL38, RPL39, RPL39L, RPL3L, RPL4, RPL41, RPL5, RPL6, RPL7, RPL7A, RPL7L1, RPL8, RPL9, RPLP0,
RPLP1, RPLP2, RPN1, RPN2, RPP14, RPP21, RPP25L, RPP30, RPP38, RPP40, RPRD1A, RPRD1B, RPRD2, RPS10, RPS10-NUDT3, RPS11, RPS12, RPS13, RPS14, RPS15, RPS15A, RPS16, RPS17, RPS18, RPS19,
RPS19BP1, RPS2, RPS20, RPS21, RPS23, RPS24, RPS25, RPS26, RPS27, RPS27A, RPS27L, RPS28, RPS29, RPS3, RPS3A, RPS4X, RPS5, RPS6, RPS6KA1, RPS6KA3, RPS6KA4, RPS6KA5, RPS6KB1, RPS6KB2, RPS6KC1,
RPS6KL1, RPS7, RPS8, RPS9, RPSA, RPTOR, RPUSD1, RPUSD2, RPUSD3, RPUSD4, RRAGA, RRAGB, RRAGC, RRAGD, RRAS, RRAS2, RRBP1, RREB1, RRM1, RRM2, RRM2B, RRN3, RRP1, RRP12, RRP15,
RRP1B, RRP36, RRP7A, RRP8, RRP9, RRS1, RSAD1, RSAD2, RSBN1, RSBN1L, RSF1, RSL1D1, RSL24D1, RSPH14, RSPH3, RSPRY1, RSRC1, RSRC2, RSRP1, RSU1, RTCA, RTCB, RTEL1, RTEL1-TNFRSF6B, RTF1,
RTF2, RTKN, RTKN2, RTL10, RTL6, RTL8A, RTL8B, RTL8C, RTN2, RTN3, RTN4, RTN4IP1, RTN4RL1, RTN4RL2, RTRAF, RTTN, RUBCN, RUFY1, RUFY2, RUFY3, RUMY1, RUMY2, RUNDC1, RUNX1, RUSC1,
RUSC2, RUSF1, RUVBL1, RUVBL2, RWDD1, RWDD2A, RWDD2B, RWDD3, RWDD4, RXRA, RXRB, RXYLT1, RYK, RYR1, S100A1, S100A11, S100A13, S100A16, S100A4, S100A6, S100P, S100PBP, S100Z, S1PR2, S1PR3,
SAAL1, SAC3D1, SACK1A, SACK1B, SACK1D, SACK1G, SACK1H, SACM1L, SACS, SAE1, SAFB, SAFB2, SALL2, SAMD10, SAMD12, SAMD13, SAMD15, SAMD4A, SAMD4B, SAMD8, SAMHD1, SAMM50, SAMSN1, SAMTOR, SANBR,
SAP130, SAP18, SAP30, SAP30BP, SAP30L, SAPCD2, SAR1A, SAR1B, SARAF, SARNP, SARS1, SARS2, SART1, SART3, SASH1, SASS6, SAT1, SAT2, SATB2, SAV1, SAXO1, SAXO2, SAXO5, SAXO6, SAYSD1,
SBDS, SBF1, SBF2, SBK1, SBNO1, SBNO2, SC5D, SCAF1, SCAF11, SCAF4, SCAF8, SCAI, SCAMP1, SCAMP2, SCAMP3, SCAMP4, SCAMP5, SCAND1, SCAND3, SCAP, SCAPER, SCARB1, SCARB2, SCD, SCFD1,
SCFD2, SCG3, SCGB1A1, SCGB1D2, SCGB2B2, SCIN, SCLT1, SCLY, SCMH1, SCML2, SCN1B, SCN9A, SCNM1, SCO1, SCO2, SCOC, SCP2, SCPEP1, SCRIB, SCRN2, SCRN3, SCYL1, SCYL2, SCYL3, SDAD1,
SDC1, SDC2, SDC3, SDC4, SDCBP, SDCBP2, SDCCAG8, SDE2, SDF2, SDF2L1, SDF4, SDHA, SDHAF1, SDHAF2, SDHAF3, SDHAF4, SDHB, SDHC, SDHD, SDR39U1, SDSL, SEC11A, SEC11C, SEC13, SEC14L1,
SEC14L4, SEC14L5, SEC16A, SEC22A, SEC22B, SEC22C, SEC23A, SEC23B, SEC23IP, SEC24A, SEC24B, SEC24C, SEC24D, SEC31A, SEC61A1, SEC61A2, SEC61B, SEC61G, SEC62, SEC63, SECISBP2, SECISBP2L, SEH1L, SEL1L, SEL1L3,
SELENBP1, SELENOF, SELENOH, SELENOI, SELENOK, SELENON, SELENOO, SELENOP, SELENOS, SELENOT, SELENOW, SEM1, SEMA3F, SEMA3G, SEMA4A, SEMA4B, SEMA4C, SEMA4F, SEMA5A, SEMA6C, SEMA7A, SENP1, SENP2, SENP3, SENP5,
SENP6, SENP7, SENP8, SEPHS1, SEPHS2, SEPSECS, SEPTIN1, SEPTIN10, SEPTIN11, SEPTIN2, SEPTIN5, SEPTIN7, SEPTIN8, SEPTIN9, SERAC1, SERBP1, SERF2, SERGEF, SERHL2, SERINC1, SERINC2, SERINC3, SERINC4, SERINC5, SERP1,
SERPINB1, SERPINB6, SERPINB9, SERPINH1, SERPINI1, SERTAD1, SERTAD2, SERTAD3, SESN1, SESN2, SESN3, SET, SETBP1, SETD1B, SETD2, SETD3, SETD4, SETD5, SETD6, SETD9, SETDB1, SETDB2, SETMAR, SETX, SEZ6L2,
SF1, SF3A1, SF3A2, SF3A3, SF3B1, SF3B2, SF3B3, SF3B4, SF3B5, SF3B6, SFI1, SFMBT1, SFN, SFPQ, SFR1, SFSWAP, SFT2D1, SFT2D2, SFT2D3, SFTA2, SFXN1, SFXN2, SFXN5, SGK1, SGK3,
SGMS1, SGO1, SGO2, SGPL1, SGPP1, SGSH, SGSM2, SGSM3, SGTA, SH2B1, SH2B2, SH2B3, SH2D2A, SH2D3A, SH2D6, SH2D7, SH3BGR, SH3BGRL, SH3BGRL2, SH3BGRL3, SH3BP1, SH3BP2, SH3BP4, SH3BP5, SH3BP5L,
SH3D19, SH3GL1, SH3GL2, SH3GL3, SH3GLB1, SH3GLB2, SH3RF1, SH3YL1, SHARPIN, SHB, SHBG, SHC1, SHC4, SHCBP1, SHFL, SHH, SHISA2, SHISA4, SHISA5, SHKBP1, SHLD1, SHLD3, SHMT1, SHMT2, SHOC1,
SHOC2, SHOX2, SHPK, SHPRH, SHQ1, SHROOM1, SIAE, SIAH1, SIAH2, SIDT2, SIGIRR, SIGLEC6, SIGMAR1, SIK2, SIK3, SIKE1, SIL1, SIM2, SIMC1, SIN3A, SIN3B, SINHCAF, SIPA1, SIPA1L1, SIPA1L3,
SIRAL1, SIRAL2, SIRT1, SIRT2, SIRT3, SIRT4, SIRT5, SIRT6, SIRT7, SIVA1, SIX1, SIX4, SIX5, SKA1, SKA2, SKA3, SKAP2, SKI, SKIC2, SKIC3, SKIC8, SKIDA1, SKIL, SKP1, SKP2,
SLAIN2, SLBP, SLC10A3, SLC10A4, SLC10A7, SLC11A2, SLC12A1, SLC12A2, SLC12A4, SLC12A5, SLC12A6, SLC12A7, SLC12A9, SLC13A3, SLC15A4, SLC16A1, SLC16A10, SLC16A13, SLC16A3, SLC16A5, SLC16A6, SLC17A5, SLC17A7, SLC18B1, SLC19A1,
SLC19A2, SLC1A3, SLC1A4, SLC1A5, SLC20A1, SLC20A2, SLC22A15, SLC22A17, SLC22A23, SLC22A31, SLC22A4, SLC22A5, SLC23A2, SLC24A1, SLC25A1, SLC25A10, SLC25A11, SLC25A12, SLC25A13, SLC25A14, SLC25A15, SLC25A16, SLC25A17, SLC25A19, SLC25A20,
SLC25A21, SLC25A22, SLC25A23, SLC25A24, SLC25A25, SLC25A26, SLC25A28, SLC25A29, SLC25A3, SLC25A30, SLC25A32, SLC25A33, SLC25A35, SLC25A36, SLC25A37, SLC25A38, SLC25A39, SLC25A4, SLC25A40, SLC25A42, SLC25A43, SLC25A44, SLC25A45, SLC25A46, SLC25A5,
SLC25A51, SLC25A53, SLC25A6, SLC26A1, SLC26A11, SLC26A2, SLC26A6, SLC27A2, SLC27A4, SLC27A5, SLC29A1, SLC29A2, SLC29A3, SLC29A4, SLC2A1, SLC2A10, SLC2A11, SLC2A13, SLC2A3, SLC2A4RG, SLC2A6, SLC2A8, SLC2A9, SLC30A1, SLC30A10,
SLC30A3, SLC30A4, SLC30A5, SLC30A6, SLC30A7, SLC30A9, SLC31A1, SLC31A2, SLC33A1, SLC33A2, SLC35A1, SLC35A2, SLC35A3, SLC35A4, SLC35A5, SLC35B1, SLC35B2, SLC35B3, SLC35B4, SLC35C1, SLC35D1, SLC35D2, SLC35D4, SLC35E1, SLC35E2B
